HOXA10 (homeobox A10)
Homo sapiens, ChEA3, GTEx co-expression library

Content: the 300 genes whose expression follows the factor's most closely across GTEx samples

Co-expressed genes (300):
HOXA11, HOXA10-AS, HOXA7, HOXA9, NXN, HOXA6, HOXC10, MITF, HOXC9, DET1, FYCO1, FHL3, HOXC-AS1, PRKAB2, ASB2, PLCD4, MYOZ1, CUL5, RASA4B, RASA4, TMOD4, PYGM, RAP2C-AS1, ADSL, PYGO1,
MEF2D, RWDD2B, LINC01489, SETD7, SIX1, JSRP1, MYOT, SYPL2, ANKRD23, CACNG6, DUSP29, RAPSN, TBX15, MYL1, CUTC, CACNA1S, CASQ1, UTP11, KCNA7, LBX1, FEM1A, POPDC1-AS1, RAD23A, CACNA2D1, CFL2,
PRKRA, ART1, MNAT1, BRF2, AMPD1, CACNG1, STAC3, LINC01372, TRIM72, IDI2, KPNA4, SVIL, PHKG1, ASB12, TNNI2, MYL11, ACVR2B-AS1, HOXD11, TNNI1, ZNF703, HOXD10, WDR70, ANKRD39, DCAF6, UBE2G1,
TNNT1, CNBP, HOXA11-AS, ZYG11B, PRKAR2A, DUSP13B, CKM, KLHL33, HSPB6, MAPK12, TMEM38A, HOXA-AS3, ENO3, UBE3A, JPH1, PDE4D, DDX19A, KPNA3, TMEM38B, CAP2, YIPF7, TNNC2, ADSS1, TTC33, PRKAG3,
CAV3, OPTN, RPUSD4, CLIP1, TAF12-DT, ZCWPW2, SCN4A, TRDN, ASB16, CLCN1, KLHL41, CSDE1, PRECSIT, MYLK2, TRIM52-AS1, ATP2A1, RNF123, MYBPC2, ABRAXAS1, PGPEP1L, MYBPC1, WBP4, TNNT3, CHRNA10, ACTA1,
SIX4, GCFC2, MAFA, SH3BGR, RYR1, SMTNL1, ZNF784, MIR1-1HG, POPDC3, USP13, TRIM32, ASB8, PHTF2, PTGES3L, CAND2, HOXD4, PROB1, SMTNL2, CUL4A, NHEJ1, MAMSTR, ATP1B4, SSPN, PGM1, AIMP2,
MSS51, C10orf143, HJV, PCGF6, KBTBD13, PBX1, TMEM200B, NAA50, TEAD1, ZSCAN21, ATF1, USO1, ITIH6, SGCA, C22orf39, MYOZ3, TMEM11, RAB12, EPM2A, SYNC, UBR3, RPL3L, HIF1AN, ZCCHC4, SMYD4,
LINC02308, PITX3, DNAJB6, KLHL40, NT5C1A, EHBP1L1, CAPN3, CDNF, C10orf71, FBP2, PDLIM3, ALKBH3, PRSS56, GTPBP8, PPP2R3A, KPNA1, TBC1D1, MBNL1, PRPH2, HOXD9, POPDC1, MBNL1-AS1, ECPAS, PCBD2, KIF13A,
HMGN3-AS1, PAIP1, MUSTN1, SRPK3, AAMDC, CA3, MYPN, ALKBH8, PREP, OGFOD1, AGL, CAVIN4, CHCHD3, NEDD1, FAM185A, EYA4, VGLL2, TXLNB, CCDC43, LMOD3, LRRC47, RHOBTB1, VHRT, HOXD3, FHL1,
VEZF1, KLHL34, RTN2, DNAAF5, RGS9BP, LRRC20, LRRC38, COQ7, FXR1, GNPAT, MYADML2, UBXN2A, KLHL27, PACSIN3, SLN, SLC36A2, NFE2L1, HOXC-AS2, MTLN, CDKAL1, MRLN, USP39, OSBPL11, RPP14, PLEKHF1,
LRRC30, STRN3, MACROD1, ASB5, IMMP2L, ASB10, MN1, HYAL4, CHRNB1, DEPTOR, TMEM233, NAA30, RRP15, MCPH1, HDAC4, TOB1-AS1, ACTN3, SNORA31B, PDCD2L, PHKB, TCEA3, CTDNEP1, TPM3, PRKCQ, ABRAXAS2,
KBTBD12, LINGO4, RERE, NEDD4, MYOD1, FEZ2, DCP1B, UBE2D4, NIPSNAP2, MYF5, COQ8A, LRRC66, CZIB, DMD, USP19, RBM24, E2F6, UCP3, PPP1R27, NSMCE2, NDUFS4, MED14OS, PSMD7, WWP1, BIN1
